# mmu-miR-3074-1-3p

Organism: Mus musculus
Source: Enrichr library TargetScan microRNA 2017
Set type: predicted targets of a microRNA
Resource: http://www.targetscan.org/

Genes (1647):
2900026A02Rik, Aadacl3, Aak1, Abca13, Abca8b, Abcc9, Abcd2, Abhd10, Abhd17b, Abi3bp, Acap2, Acap3, Acbd3, Accs, Acsl1, Acsl6, Acsm5, Acss2, Actbl2, Actc1, Actg1, Actr3, Acvr1c, Acvr2a, Acyp2,
Adam12, Adam18, Adam9, Adamts16, Adarb2, Adcy7, Adcyap1, Adcyap1r1, Add3, Adgra1, Adgra2, Adgrd1, Adgrf3, Adgrg6, Adipoq, Adra1a, Adra2b, Adrb2, Afdn, Aff1, Aff2, Agfg1, Aggf1, Agpat5, Agtpbp1,
Agtr2, Ahr, Ak2, Akap11, Akt3, Alg13, Alpk3, Amdhd1, Amer1, Amfr, Ammecr1, Amn1, Amph, Angptl1, Ank3, Ankfy1, Ankle2, Ankrd1, Ankrd22, Ankrd34b, Ankrd34c, Ankrd50, Ankrd52, Anks1b, Ano3,
Ano5, Apbb1, Apbb2, Apc, Aplf, Aplp2, Apold1, App, Appbp2, Appl1, Aqp4, Arap3, Arhgap12, Arhgap20, Arhgap21, Arhgap36, Arhgap44, Arhgap5, Arhgap6, Arhgef28, Arhgef33, Arid2, Arid4b, Arl6, Arl5a,
Arl6ip6, Armcx5, Arnt, Arpp19, Arrb1, Ascc3, Asph, Aspn, Astn1, Asxl1, Atad2, Atf1, Atg4a, Atg4c, Atl2, Atmin, Atp13a3, Atp2a2, Atp2b1, Atp2b2, Atp2b4, Atp6ap2, Atp6v1a, Atp8a1, Atrnl1,
Atxn7, Atxn7l1, Axin2, B3galnt2, B3galt5, B4galt7, Bace1, Bcap29, Bcat1, Bcdin3d, Bcl11a, Bcl2l1, Bcl6b, Bend3, BEX5, Bhlhb9, Bhlhe22, Bloc1s2, Bmi1, Bmp2k, Bmpr2, Bpnt2, Brca1, Brd4, Brip1,
Brwd1, Brwd3, Bsn, Btaf1, Btbd1, Btg1, Btg3, Bub1, Bzw1, C11ORF57, C11ORF87, C11ORF88, C12ORF29, C14ORF119, C16ORF45, C17ORF78, C18ORF32, C1galt1, C1ORF21, C1ORF43, C1ORF52, C20ORF194, C20ORF202, C21ORF62, C21ORF91,
C2cd5, C2ORF71, C2ORF72, C2ORF73, C3ORF18, C3ORF70, C4ORF46, C5ar2, C5ORF51, C5ORF58, C5ORF63, C7ORF49, C7ORF57, C7ORF73, C9ORF152, C9ORF40, Ca13, Ca2, Cachd1, Cacna1a, Cacna1b, Cacnb4, Cadm2, Cadps2, Calcrl,
Cald1, Camk2d, Camkmt, Capn13, Capn6, Capza1, Casp2, Cav1, Cavin2, Cbl, CBWD2, CBWD3, CBWD5, CBWD6, Cbx4, Cbx7, Ccbe1, Ccdc141, Ccdc169, Ccdc30, Ccdc34, Ccdc51, Ccdc6, Ccdc68, Ccdc83,
Ccdc88a, Ccdc88b, Ccdc90b, Ccdc93, Cckbr, Ccm2, Ccnd2, Ccser1, Cd109, Cd226, Cd244a, Cd47, Cd80, Cd84, Cd8a, Cd96, Cdc42, Cdc42bpa, Cdc6, Cdc73, Cdh2, Cdh8, Cdh9, Cdk10, Cdkl2,
Cdkn1a, Cdkn2aip, Cdon, Cdr2, Cds2, Celf2, Celf4, Celf6, Cenpf, Cenpk, Cenpp, Cep350, Cep85l, Cerk, Cers2, Cers3, Cers6, Cert1, CES2, Cfap77, Cfap97, Cgnl1, Ch25h, Chchd3, Chd7,
Chd9, Chic1, Chl1, Chm, Chodl, Chrna4, Chrna5, Chsy3, Churc1, Cilk1, Clcn5, Cldn2, Cldn8, Clic4, Clip4, Clock, Clxn, Cmc4, Cnot6l, Cobl, Cog5, Col19a1, Col24a1, Colec12, Commd2,
COMMD3-BMI1, Cops2, Coq7, Cox10, Cpeb2, Cpeb4, Cped1, Cpm, Cpne3, Cpped1, Cptp, Cradd, Cramp1, Crbn, Creb1, Crebbp, Crebrf, Crebzf, Crhr1, Crim1, Crip2, Crispld2, Crnn, Crtc1, Cry1,
Csf1, Csmd1, Csmd3, Csn2, Csnk1a1, Csnk1d, Cstf2t, Cstf3, Ctcfl, Cth, Ctif, Ctnnd2, Ctns, Cttnbp2nl, Ctxn2, Cul3, Cwc22, Cx3cr1, Cyp1b1, Dact1, Dag1, Dbt, Dcaf13, Dcdc5, Dck,
Dclk1, Dclre1c, Dctn5, Dcun1d1, Dcun1d5, Ddhd2, Ddx4, Dennd1b, Depdc1a, Depdc5, Desi2, Dffb, Dgat2, Dgke, Dgkh, Dhrs13, Diaph3, Dipk1a, DIRC1, Disc1, Dkk2, Dlg2, Dll4, Dmc1, Dmd,
Dmrt1, Dna2, Dnajb4, Dnajc10, Dnajc14, Dnajc21, Dnajc5, Dnm3, Dock1, Dock3, Dpagt1, Dpf3, Dph6, Dpy19l1, Drp2, Dscc1, Dsel, Dsg1a, Dstyk, Dtna, Dtwd2, Dtx3, Dusp2, Dusp4, Dync2h1,
Dyrk2, E2f2, Echdc2, Eda, Eef2k, Efr3b, Egf, Ehhadh, Eid1, Eif2ak4, Eif2s2, EIF2S3, Elavl1, Elavl3, Elk4, Elmod3, Elovl6, Elovl7, Emcn, Eml6, Emp1, Enah, Enpp6, Ensa, Entpd1,
Entrep3, Eny2, Eogt, Epas1, Nbl1, Epb41l4b, Epb41l5, Epha4, Epha7, Eps8, Epyc, Erbb4, Erc2, Ereg, Erg, Eri1, Esrrg, Etf1, Etnppl, Etv1, Evi5, Exd2, Exoc4, Exoc5, Exosc1,
Eya2, Fam107a, Fam110b, Fam135b, Fam167a, Fam171b, Fam180a, Fam199x, Fam216a, Fam241a, Fam76b, Fat4, Fbln1, Fbln5, Fbrsl1, Fbxl19, Fbxl4, Fbxo22, Fbxo32, Fbxo4, Fbxw11, Fchsd2, Fcmr, Fdx1, Fech,
Fezf1, Fgb, Fgf12, Fgf15, Fgfr3, Fgl2, Fignl1, Filip1, Filip1l, Fktn, Flrt2, Flt1, Flt3, Flywch1, Fmn1, Fndc1, Fndc5, Foxn2, Fpgt, Fras1, Frg1, Fubp1, Fundc1, Fut9, Fyttd1,
Fzd3, Fzd4, Gab1, Gabra1, Gabrb2, Gabrb3, Gabrg3, Gal3st4, Galnt4, Gask1b, Gata6, Gatad2b, Gbe1, Gcc2, Gcg, Gcsam, Gdap2, Gdf6, Gem, Gemin2, Gen1, Gfra1, Gigyf2, Gjb2, Gjc1,
Gk5, Gkn2, Glipr1, Glp1r, Glt8d2, Glul, Gmnc, Gnai1, Gnptab, Gnrhr, Golga1, Golph3, Gopc, Gosr1, Gpank1, Gpat4, Gpd2, Gpm6a, Gpr155, Gpr34, Gpr65, Gpr85, Gprc5b, Gramd1c, Grem1,
Grhl1, Grhl2, Gria4, Grik2, Grik3, Grin2a, Grm5, Grsf1, Gsdmc, Gsk3b, Gspt1, Gtf2h5, Gucy1a1, Guf1, Gxylt2, H6pd, Hacd3, Hace1, Hapln1, Has2, Haus6, Hbs1l, Hcar1, Hccs, Hcn1,
Hdac9, Heca, Hectd2, Hecw2, Hemk1, Hey1, Hhip, Hhla1, Hif1a, Hipk2, Hltf, Hmcn1, Hmgcll1, Hnf4g, Hnrnpdl, Homer1, Homez, Hook3, Hormad1, Hoxa11, Hoxc10, Hoxc6, Hpx, Hs2st1, Hs6st3,
HSFY1, Hsfy2, Hspa9, HTN3, Htr2c, Hycc2, Ido1, IFNW1, Ift80, Igf2bp1, Igfbp3, Ikbip, Ikzf2, Il17a, Il17d, Il1r1, Il1rap, Il20, IL26, Il6, Impact, Incenp, Ing5, Ino80d, Inpp5d,
Ints13, Ints7, Ipcef1, Ipmk, Ipo5, Ipo9, Irf5, Irs1, Irx2, Itga3, Itgav, Itgb8, Itgbl1, Itm2a, Itpr2, Itpripl2, Jade1, Jazf1, Jchain, Jdp2, Jmjd1c, Jmy, Jph1, Jrkl, Kansl1l,
Katnal1, Kcna1, Kcna2, Kcnab1, Kcnc3, Kcnj10, Kcnj11, Kcnk10, Kcnk15, Kcnma1, Kcnn2, Kcnn3, Kcnq1, Kcnq3, Kctd16, Kctd7, Kdm4c, Kdm5a, Kdsr, Khdrbs1, Khsrp, KIAA0825, KIAA1211, KIAA1324L, Kif11,
Kif1b, Kif20b, Kif21b, Kif3b, Kit, Klf3, Klf6, Klf9, Klhdc10, Klhl1, Klhl24, Klhl25, Klhl28, Klhl29, Klhl4, Klhl7, Kmo, Kpna4, Krit1, Krt4, KRTAP13-2, Krtap26-1, KRTAP9-4, KRTAP9-8, Ksr2,
Kti12, L2hgdh, Lamc2, Lamp2, Laptm4b, Larp4, Larp4b, Lats2, Layn, LCE2C, LCE2D, Lcmt2, Lcp2, Lgals9, LGALS9C, Lgalsl, Lgr4, Lhfpl2, Lifr, Lima1, Limd2, Lims1, LIMS3, LIMS4, Lin28b,
LINC00598, Lipa, Lipg, Lmo4, Lmod1, Lmx1a, Lnp1, Lnpk, Lpar1, Lpar4, Lpar6, Lpin1, Lpp, Lrif1, Lrp1b, Lrp4, Lrrc7, Lrrc8b, Lrrc8c, Lrrfip1, Lrriq1, Lrrtm2, Lsamp, Luzp2, Ly9,
Lyg1, Lyrm2, Lysmd3, Lyve1, Macc1, Macf1, Macrod2, Maf, Mafg, Magi3, Mamstr, Man1c1, Man2a1, Manea, Map10, Map1b, Map2, Map3k7, Map4, Map7, Map9, Mapk10, Mapk9, Mapkapk3, Mapre2,
Mapre3, Marchf1, Marcks, Mars2, Masp1, Mastl, Mat2a, Matn3, Mbd4, Mblac2, Mbnl3, Mbtd1, Mcc, Mcf2l, Mchr1, Mcm6, Mctp2, Mcts1, Mecom, Mecp2, Med13l, Med21, Med26, Medag, Meox2,
Metap1, Mettl15, Mex3b, Mex3c, Mfap3, Mfap3l, Mical3, Micu3, Mid2, Midn, Mier1, Minpp1, Mkln1, Mme, Mob1b, Mob3c, Mon2, Mpped2, Mprip, Mrpl35, Mrps35, Ms4a2, Msantd2, Msl2, Msrb2,
Mtcl1, Mtfr1l, Mthfd2l, Mtpn, Mtr, Mtrr, Muc20, Mxi1, Mxra7, Myadml2, Mycbp2, Myct1, Myf6, Mylk, Mylk4, Myot, Myoz3, Myrip, Mysm1, Myt1, Myzap, Naa16, Naa25, Naa38, Naa50,
Nab1, Nadk2, Naip1, Nanos1, Nanp, Nap1l1, Napepld, Ncam1, Ncam2, Ncapg, Ncoa4, Ncor1, Ndfip2, Ndnf, Ndrg4, Ndufs1, Nebl, Nedd9, Negr1, Neto1, Neurl1b, Neurod1, Nf1, Nfam1, Nfat5,
Nfia, Nfu1, Nhlrc2, Nid1, Nipa1, Nipbl, Nkx3-1, Nlgn1, Nlgn3, Nln, Nmd3, Nmt2, NOTCH2NL, Noxred1, Npat, Npepps, Npy1r, Nr1i2, Nr2f2, Nr5a2, Nras, Nrip2, Nrip3, Nrxn1, Nrxn3,
Nsd1, Nsd2, Ntm, Nts, Nubpl, Nudt10, Nudt11, Nudt15, Nudt19, Nufip1, Nufip2, Nup58, Nup62cl, Nup98, Nxt2, Ocln, Odf2l, Ogt, Ola1, Olfm3, Olfm4, Olfml2a, Olig3, Olr1, Onecut2,
Oprk1, OPRPN, OR4M2, Ormdl1, Osbpl10, Otogl, Otub2, Otud4, Otud7b, Oxct1, Oxgr1, P2rx5, P2rx6, P2ry2, P3h1, Pabpc1l2a, Pabpc4l, Paip2b, Pals1, Papln, Papolg, Paqr7, Pard3b, Parp11, Parp8,
Pask, Patj, Pax6, PBOV1, Pcca, Pcdh11x, PCDH11Y, Pcdh15, Pcdh7, Pcdh9, Pcdhb4, Pced1a, Pcgf3, Pclo, Pcmtd1, Pcnt, Pcnx3, Pcsk5, Pcyox1, Pdcd6ip, Pdcl, Pde3b, Pde4d, Pde7b, Pde8a,
Pde9a, Pdgfa, Pdgfc, Pdhx, Pdlim3, Pdlim5, Pdpr, Pds5b, Pdzd2, Pdzrn4, Pebp1, Peli2, Perp, Pex13, Pex19, Pex2, Pex26, Pgap1, Pgm2l1, Phactr2, Phc3, Phf14, Phf19, Phf21a, Phip,
Phlda1, Phldb3, Phtf2, Pi4k2b, Pianp, Pid1, Pign, Pik3r1, Pik3r3, Pip4k2a, Pja2, Pkhd1, Pkia, Pknox2, Pkp2, Pla2g4d, Plag1, Plcb3, Plcb4, Plcxd3, Pld1, Plekha1, Plekhf2, Plscr3, Plxna2,
Plxna4, Pm20d2, Pmaip1, Pmp2, Pnma1, Pnn, Pno1, Pnpla7, Pnpt1, POC1B-GALNT4, Pof1b, Pofut1, Polr2d, Polr2m, Pom121, POM121C, Popdc3, Pou2f1, Ppargc1a, Ppfia2, Ppm1a, Ppm1b, Ppm1e, Ppm1h, Ppm1k,
Ppp1r17, Ppp1r2, Ppp1r9a, Ppp3r2, Ppp4r1, Ppp6c, Prdm1, Prdm10, Prdm12, Prepl, Prickle1, Prkaa1, Prkab2, Prkar1a, Prkca, Prkcb, Prkce, Prkch, Prlr, Prnd, Proc, Prok2, Prpf38b, Prpf40a, Prpf4b,
Prrg4, Psd3, Psmc3ip, Psmd9, Psme3ip1, Ptar1, Ptch1, Ptger3, Ptger4, Ptgfr, Ptgfrn, Ptgs1, Pthlh, Ptp4a1, Ptp4a2, Ptpdc1, Ptpn2, Ptpn20, Ptpra, Ptpre, Ptprn2, Ptpro, Ptprt, Ptpru, Pwwp3b,
Pxdc1, Pxmp4, Pxn, Tns1, Qdpr, Qki, Qser1, Rab11fip1, Rab11fip4, Rab18, Rab21, Rab26, Rab27b, Rab2b, Rab6a, Rab8b, Rabgef1, Rad21, Ralgps1, Ranbp2, Rap1a, Rap2b, Rapgef2, Rapgef4, Raph1,
Rarb, Rasa3, Rasal2, Rasgef1b, Rassf8, Rbbp6, Rbl2, Rbm11, Rbm12, Rbm33, Rc3h1, Dsc1, Rcbtb1, Rcbtb2, Rcor1, Rcsd1, Pan2, Reck, Reg3g, Reln, Reps2, Rer1, Rffl, Rfk, Rgs14,
Rgs18, Rgs5, Rgs6, Rgs7bp, Rgs9bp, Rhobtb3, Ric3, Rilpl2, Rimklb, Riok2, Rlim, Rln1, RLN2, Rmnd5a, Rnd2, Rnf138, Rnf139, Rnf144b, Rnf149, Rnf38, Rnf7, Rnft1, Rngtt, Robo1, Robo2,
Rpa1, Rpe65, Rprd2, Rps6ka6, Rps6kb1, Rptn, Rreb1, Rrs1, Rsbn1, Rspo2, Rubcn, Rundc1, Rundc3b, Rwdd2a, Rybp, S1pr3, Sack1a, Sacm1l, Sall4, Samd4b, Samd5, Samsn1, Samtor, Saxo2, Scaf11,
Scai, Scamp1, Scara5, Scml4, Scn3a, Scoc, Scrg1, Scrn3, Sec14l2, Sec14l5, Sec16a, Sec23a, Sec24a, Sec63, Selenoi, Sema3d, Sema5a, Septin10, Septin2, Septin6, Septin8, Serinc1, Serpine1, Sestd1, Setbp1,
Setd7, Setdb2, Sf3b1, Sfpq, Sfrp4, Sgcd, Sgms1, Sgpp1, Sh3kbp1, Sh3rf1, Sh3tc2, Shb, Shc3, Shoc2, Shroom4, Sik2, Sim1, Six4, Slain2, Slc10a2, Slc10a7, Slc11a2, Slc12a5, Slc12a6, Slc12a8,
Slc14a1, Slc15a2, Slc15a5, Slc17a5, Slc17a6, Slc17a8, Slc18a1, Slc18a2, Slc1a2, Slc1a4, Slc23a1, Slc24a2, Slc25a15, Slc25a17, Slc25a21, Slc25a23, Slc25a24, Slc25a3, Slc26a1, Slc26a2, Slc26a7, Slc2a13, Slc2a2, Slc30a5, Slc30a7,
Slc35a1, Slc36a1, Slc36a3, Nat2, Slc38a4, Slc38a9, Slc39a9, Slc4a10, Slc4a7, Slc5a3, Slc6a1, Slc6a14, Slc6a17, Slc6a4, Slc7a11, Slc7a14, Slc7a1, Slc7a2, Slc7a8, Slco3a1, Slitrk4, Slmap, Slu7, Smad9, Smc5, Smc6,
Smr3a, SMR3B, Smtnl2, Smyd4, Snrnp48, Sntb1, Sntb2, Snx1, Snx13, Snx18, Snx30, Snx7, Socs4, Socs6, Son, Sorbs1, Sorcs1, Sorcs3, Sord, Sorl1, Sort1, Sowaha, Sox17, Sox9, Sp100,
Sp110, Sp3, Sparcl1, Spata13, Spef2, Spin1, Spin4, Spock1, Spock2, Spred1, Spry3, Spryd3, Spsb1, Sptlc1, Sptssb, Sri, Srrm4, Srsf3, Ssh2, Ssr3, Sstr2, Ssx2ip, St6gal2, St6galnac3, St8sia3,
Stam2, Stambpl1, Stc1, Steap3, Steap4, Stk32b, Stk32c, Stk38l, Stn1, Stx12, Stx17, Stx3, Stx7, Stxbp4, Stxbp5l, Styx, Sucla2, Suclg2, Suds3, Sumf1, Susd1, Susd5, Suv39h2, Sv2b, Syce2,
Synj1, Syt15, Syt2, Syt6, Tab2, Tacr1, Tada2b, Taf4b, Taf8, Tafa1, Tanc2, Tank, Taok1, Tars3, Tax1bp1, Tbc1d14, Tbc1d23, Tbc1d4, Tbc1d8b, Tbcc, Tbx18, Tcaim, Tcea1, Tceal8, Me1,
Tcf24, Tchh, Tcp10, TCP10L2, TCTE3, Tdo2, Tek, Tenm1, Tent2, Tent4a, Tent5a, Tet3, Tfap2b, Tfcp2, Tfdp2, Thap2, Thbs2, Thrb, Thumpd1, Tial1, Timm10b, Timp2, Timp3, Tktl2, Tlcd4,
Tlcd5, Tm9sf3, Tmbim6, Tmed5, Tmed7, Tmem106b, Tmem123, Tmem129, Tmem135, Tmem144, Tmem165, Tmem167b, Tmem182, Tmem200b, Tmem202, Tmem215, Tmem232, Tmem235, Tmem236, Tmem254, Tmem33, Tmem37, Tmem41b, Tmem47, Tmem52b,
Tmem68, Tmem71, Tmem87a, Tmem87b, Tmod3, Tmprss11b, Tmprss13, Tmtc2, Tmx3, Tnfaip2, Tnfaip6, Tnfrsf19, Tnfrsf21, Tnfsf14, Tnfsf15, Tob2, Tollip, Tomm70a, Tor1aip2, Tpd52l1, Tpd52l2, Tpm1, Tpm4, Tpp1, Tppp,
Tprn, Traf3, Treml2, Trib2, Trim13, Trim2, Trim44, Trim5, Trim67, Trip11, Triqk, Trmt9b, Trp53rkb, Trpc5, Trpm7, Trps1, Tsc1, Tsc22d2, Tsga10, Tshz2, Tslp, Tspan12, Tspan2, Tspan5, Tspyl1,
Tspyl4, Tspyl5, Ttc19, Ttc21b, TTC30A, Ttc33, Tubgcp4, Tusc3, Txlna, Txlnb, Tyw5, Uba6, Ubd, Ube2b, Ube2d3, Ube2g1, Ube2h, Ube2j1, Ube2v2, Ubn2, Ubp1, Ubqlnl, Ubxn2b, Uchl5, Ufl1,
UGT2B4, Ugt2b5, Uhmk1, Ulk2, Unc5c, Unc5d, Unc80, Urb1, Usf3, Uso1, Usp16, Usp27x, Usp42, Usp43, Vcl, Vezf1, Vgll3, Vipr1, Vma21, Vps26a, Vps36, Vsig1, Vta1, Vti1b, Wasf2,
WASHC2A, WASHC2C, Wdfy3, Wdr12, Wdr26, Wdr33, Wdr36, Wdr72, Wdr82, Wdr83os, Wdr86, Wif1, Wipf1, Wipf2, Wls, Wnk1, Wnt16, Wnt5a, Wnt7a, Wtap, Wwox, Xkr4, Xkrx, Xpr1, Xrn1,
Xtbd1, Xylt1, Yaf2, Yap1, Yipf5, Yipf6, Yod1, Ythdc1, Ythdc2, Ywhab, Zbtb21, Zbtb26, Zbtb33, Zbtb38, Zbtb39, Zbtb44, Zbtb6, Zc3h11a, Zc3h12b, Zc3h12d, Zc3h6, Zdhhc15, Zdhhc2, Zdhhc20, Zdhhc21,
Zdhhc23, Zfp148, Zfp182, Zfp217, Zfp260, Zfp263, Zfp277, Zfp280c, Zfp280d, Zfp367, Zfp512b, Zfp518b, Zfp583, Zfp629, Zfp654, Zfp655, Zfp706, Zfp746, Zfp770, Zfp800, Zfp804a, Zfr, Zfyve28, Zic1, Zic5,
Zmat1, Zmym4, ZNF248, ZNF274, ZNF292, ZNF398, ZNF420, ZNF469, ZNF621, ZNF831, Zng1, Znrf1, Zpbp2, Zscan2, Zscan25, Zscan26, Zswim6, Zxda, Zxdc, Zyg11b, Zzz3
